# mitotic G1 DNA damage checkpoint signaling

Organism: Sus scrofa
Source: Gene Ontology annotations
Aspect: biological process
Evidence codes: IEA electronic annotation

A signal transduction process that contributes to a mitotic cell cycle G1/S transition DNA damage checkpoint.

Genes annotated directly: involved in, IEA (7):
- SDE2 (SDE2 telomere maintenance homolog)
- PRKDC (protein kinase, DNA-activated, catalytic subunit)
- RPS27L (ribosomal protein S27 like)
- CCND1 (cyclin D1)
- RFWD3 (ring finger and WD repeat domain 3)
- FBXO31 (F-box protein 31)
- WAC (WW domain containing adaptor with coiled-coil)

Identifier: GO:0031571
Synonyms: intracellular signal transduction involved in G1 DNA damage checkpoint; intracellular signal transduction involved in G1/S DNA damage checkpoint; intracellular signal transduction pathway involved in G1 DNA damage checkpoint; intracellular signal transduction pathway involved in G1/S DNA damage checkpoint; intracellular signaling cascade involved in G1 DNA damage checkpoint; intracellular signaling cascade involved in G1/S DNA damage checkpoint
Parent terms: is a mitotic DNA damage checkpoint signaling; is a mitotic G1/S transition checkpoint signaling
